Organism: Rattus norvegicus
Source: Gene Ontology annotations
Aspect: molecular function
Evidence codes: IEA electronic annotation

Genes annotated directly (2):
- Pcyox1 (prenylcysteine oxidase 1): enables, IEA
- Pcyox1l (prenylcysteine oxidase 1 like): enables, IEA

Further genes annotated to more specific terms (9):
Ero1a, Ero1b, Gfer, P4hb, Qsox1, Qsox2, Selenbp1, Sumf1, Suox

GO term: oxidoreductase activity, acting on a sulfur group of donors, oxygen as acceptor
Catalysis of an oxidation-reduction (redox) reaction in which a sulfur-containing group acts as a hydrogen or electron donor and reduces oxygen.
Identifier: GO:0016670
Synonyms: oxidoreductase activity, acting on sulphur group of donors, oxygen as acceptor
Parent terms: is a oxidoreductase activity, acting on a sulfur group of donors
Child terms with annotated genes: prenylcysteine oxidase activity (2); sulfite oxidase activity (1); thiol oxidase activity (6); methanethiol oxidase activity (1); formylglycine-generating oxidase activity (1)
